BICRAL (Homo sapiens): relations recorded in curated interaction databases

BICRAL interacts with ACTL6A (BioGRID) [PMID 29374058]; ARHGDIG (IntAct/BioGRID) [PMID 32296183]; ATXN1 (IntAct/BioGRID) [PMID 32296183]; BANP (IntAct/BioGRID) [PMID 32296183]; BCL7A (IntAct/BioGRID) [PMID 28514442, 33961781]; BCL7C (IntAct/BioGRID) [PMID 28514442, 33961781]; BFSP2 (IntAct/BioGRID) [PMID 32296183]; BRD2 (BioGRID) [PMID 31753913]; BRD9 (BioGRID) [PMID 29374058, 31753913]; CACHD1 (IntAct/HPRD) [PMID 12421765]; CDC5L (IntAct/BioGRID) [PMID 17043677, 31413325]; CLU (IntAct) [PMID 31413325]; DDX39A (BioGRID) [PMID 32393512]; DTNBP1 (IntAct/BioGRID) [PMID 17043677]; DTX2 (IntAct/BioGRID) [PMID 32296183]; ELAVL1 (BioGRID) [PMID 19322201]; EXOC8 (IntAct/BioGRID) [PMID 32296183]; FNDC3B (IntAct/BioGRID) [PMID 32296183]; HGS (IntAct/BioGRID) [PMID 32296183]; HSPB2 (IntAct/BioGRID) [PMID 32296183]; HSPB2-C11orf52 (BioGRID) [PMID 32296183]; NFYC (IntAct/BioGRID) [PMID 20936779]; NGLY1 (IntAct/BioGRID) [PMID 32296183]; NRF1 (IntAct/BioGRID) [PMID 32296183]; PRKN (BioGRID) [PMID 35256949].
BICRAL interacts with PRR20A (BioGRID) [PMID 32296183]; PRR20B (BioGRID) [PMID 32296183]; PRR20C (BioGRID) [PMID 32296183]; PRR20D (IntAct/BioGRID) [PMID 32296183]; PRR20E (BioGRID) [PMID 32296183]; QRICH1 (IntAct/BioGRID) [PMID 32296183]; RAB5C (IntAct/BioGRID) [PMID 26496610]; SMARCA2 (BioGRID) [PMID 31753913]; SMARCA4 (BioGRID) [PMID 29374058]; SMARCD1 (IntAct/BioGRID) [PMID 26186194, 28514442, 33961781]; SS18L1 (IntAct/BioGRID) [PMID 32296183]; SS18L2 (IntAct/BioGRID) [PMID 33961781, 35016035]; TRIM23 (IntAct/BioGRID) [PMID 32296183]; USHBP1 (IntAct/BioGRID) [PMID 32296183]; VIRMA (BioGRID) [PMID 29507755]; ZCCHC10 (BioGRID) [PMID 33961781].
BICRAL is in a complex with ACTB (IntAct) [PMID 9843504, 11790558, 12620226, 14681455, 23644491, 28408647 and 3 more]; ACTL6A (IntAct) [PMID 9843504, 11790558, 12620226, 14681455, 23644491, 28408647 and 3 more]; ACTL6B (IntAct) [PMID 9843504, 11790558, 12620226, 14681455, 23644491, 28408647 and 3 more]; BCL7A (IntAct) [PMID 9843504, 11790558, 12620226, 14681455, 23644491, 28408647 and 3 more]; BCL7B (IntAct) [PMID 9843504, 11790558, 12620226, 14681455, 23644491, 28408647 and 3 more]; BCL7C (IntAct) [PMID 9843504, 11790558, 12620226, 14681455, 23644491, 28408647 and 3 more]; BRD9 (IntAct) [PMID 9843504, 11790558, 12620226, 14681455, 23644491, 28408647 and 3 more]; SMARCA2 (IntAct) [PMID 9843504, 11790558, 12620226, 14681455, 23644491, 28408647 and 3 more]; SMARCA4 (IntAct) [PMID 9843504, 11790558, 12620226, 14681455, 23644491, 28408647 and 3 more]; SMARCC1 (IntAct) [PMID 9843504, 11790558, 12620226, 14681455, 23644491, 28408647 and 3 more]; SMARCD1 (IntAct) [PMID 9843504, 11790558, 12620226, 14681455, 23644491, 28408647 and 3 more]; SS18 (IntAct) [PMID 9843504, 11790558, 12620226, 14681455, 23644491, 28408647 and 3 more].